Gene set: NIHOVCAR3
Species: Homo sapiens
Database: Harmonizome dataset Achilles Cell Line Gene Essentiality Profiles
Description: Human caucasian ovary adenocarcinoma cell line; established from a 60 years old caucasian female. (BRENDA Tissue and Enzyme Source Ontology, BTO_0000812)
Set type: cell line
Association: gene-cell line associations by sensitivity of cell line to gene knockdown
Measurement: relative cell proliferation

Increased fitness (169):
CNP, NUDT6, HS6ST2, CPNE3, ARID4A, TAF1A, NUDT13, CNKSR2, DSCAM, YAP1, RPS9, ALDOC, ADPRH, AGAP5, MAPRE2, ATP2C2, RNASE4, TFAP2C, ZNF195, GATA4, EDA, MYC, CDK6, GPBAR1, PSMA8,
GNAT1, GPR19, ADGRD2, H2BC14, PLPPR3, SUPT5H, PIM1, FBXO9, THPO, ZFP28, CP, BRAP, CAPS2, BRMS1, ECE1, MARF1, GEN1, FYN, FXR2, AKAP14, EME1, PRKY, CACNA1I, ACVR2B, SLCO1B1,
RAB19, NCLN, VPS11, UHRF2, UBE2F, PPM1D, CD163, ARSJ, DDAH1, ZNF81, RASSF3, HYLS1, ABLIM1, FBXO5, CDC25B, SRPK1, ULK2, GAP43, CALML5, PPIL1, PTPRU, IL26, CNGB3, COX8A, RPL22,
SHPRH, HSPA14, HIPK4, AHCTF1, UBL7, GNGT2, GPA33, SGCE, SLC16A8, RASD2, POLA2, TLR4, CASK, RNF25, BAZ1A, DIDO1, ASRGL1, MBD3, ZNF610, ADAMTS10, CSF3, DTX3L, MOCS2, OR3A1, DHX58,
WHR1, CNGA1, NELL2, ANGPT2, CPA2, LPGAT1, RDH5, AGAP6, RARA, CEBPZ, TRIM50, CCNL1, TRPM2, NINJ1, MKRN1, CLEC2D, CFD, ZNF333, CYP26A1, LOC100653162, ZSCAN4, GATAD2A, KAT2B, ZNF230, CD4,
OR1G1, GPR141, GUCY2C, LRP4, SLC13A3, BNC2, INPP5A, EPCAM, CDKL4, WNT10B, TBXT, SLC6A9, CD46, ZNF275, RAP2A, NR4A3, ZFHX3, FBXO34, ZNF322P1, CYBRD1, IRAG2, ETV1, TNFRSF14, CACNG4, TSC22D3,
CBL, SMAD9, HLX, SNX29, NOG, ZNF358, SLC28A1, ZNF468, ARID3A, DDX52, ZNF174, LPAR1, KDM5D, ZNF473, TAF11, NFYB, ZHX2, PBX1, SLC18A2

Decreased fitness (201):
PDILT, FABP1, PLSCR2, DUS1L, ABCB9, PSMD3, ARPC1A, DHX30, NFIB, PHB2, CALU, CCNDBP1, PCDHA11, SFXN2, GPR155, H2AZ1, MAP3K21, KIR3DL2, ANAPC5, PSMD11, KDM2A, SYT11, VHL, SUPT16H, CYP21A1P,
ENAH, NOX4, NAPG, ATP6V0E2, CLEC7A, BST2, LUC7L, RECQL4, CYP21A2, SLC27A5, SLC6A16, ADSS2, SLC4A9, CHD8, LEFTY1, TAS2R20, DNAI1, NME6, UBE2E3, PSMB6, FCGR2C, ABCC3, SRCAP, NR1I2, IFI30,
ARHGEF12, ADGRD1, ZNF423, SH3TC1, RGS11, CIB4, DPRX, BST1, RGS18, IL4R, CAMK2G, INHBA, AKR1D1, SPRED2, KCTD8, IGF1, CLCNKB, CENPN, SLC12A1, ZNF83, PEX12, R3HDM2, KIFC1, SDHC, SLITRK4,
TSC2, DBN1, CACNA2D1, C5, CASP8AP2, UGT2B28, EIF5AL1, ZBTB26, ADAMDEC1, SLC22A7, ZNF460, EPHB1, RFC2, APOA5, ATF7, TPM3, SCARA3, PDE7B, EPS15L1, OR2H1, RACGAP1, MRM2, ZNF546, TUBG1, PARP10,
RAD17, ATXN7, GLT8D1, MCTP1, PAX8, PABPN1, SMPDL3A, TMEM130, GFPT2, ACAT1, SNRPB, PTPA, SULT1C4, POU2AF1, LMO1, KNG1, RET, AHCY, GLYCTK, SALL1, ARID1A, QSOX1, KIR2DS2, CBX4, RAB11FIP4,
HARS2, CDK13, BAG6, PXK, PNP, PLEKHG1, G3BP1, THAP12, KHDRBS1, UBE2F-SCLY, SMARCE1, KITLG, GH1, SKA2, CDK2, ABCC11, BPTF, HS6ST1, IMMP2L, IGLL1, NT5C1B-RDH14, PPP1R10, MORC1, TCL1A, NDUFA10,
BRCC3, ZNF253, NTF3, KRT17, GNPNAT1, RB1, NEFL, REXO2, IL22, OR8S1, HMMR, ZNF334, SSH3, EIF5A, YEATS4, HEY2, NAT8B, NR1H4, RNF34, ATP5F1C, CD72, MRPS28, AKAP3, AMY2B, ILF3,
CLK1, WWTR1, VTI1A, TLE1, MMP25, ABCB11, TWIST1, USP34, TBL1XR1, PDE6C, LEFTY2, TFDP3, DDX3X, ERCC2, KIR2DS4, DYRK1B, PSIP1, PPT2-EGFL8, MXI1, TAF1B, LILRB1, ZNF563, PPARD, PLXND1, HRAS,
MYO1A
